Abnormal AMPA-mediated Synaptic Currents MP:0002885
Mus musculus, Enrichr library MGI Mammalian Phenotype Level 4 2024

Set type: genes associated with a phenotype
Resource: http://www.informatics.jax.org/

Genes (12):
Adarb1 Cacng2 Gria2 Arc Ppp1r9b Dlg4 Gria4 Grin2b Stx1b Akap5 Cacng8 Vrk3
